SAP130 (Sin3A associated protein 130)
Homo sapiens, TransmiR v3, ChIP-seq

Level 1: binding at a predicted promoter (278):
hsa-mir-101-1, hsa-mir-10392, hsa-mir-10393, hsa-mir-10394, hsa-mir-10395, hsa-mir-10397, hsa-mir-10398, hsa-mir-10399, hsa-mir-10400, hsa-mir-10523, hsa-mir-107, hsa-mir-11401, hsa-mir-1179, hsa-mir-1183, hsa-mir-1184-1, hsa-mir-1200, hsa-mir-1205, hsa-mir-1206, hsa-mir-1207, hsa-mir-1208, hsa-mir-12114, hsa-mir-12115, hsa-mir-12118, hsa-mir-12119, hsa-mir-12121,
hsa-mir-12122, hsa-mir-12127, hsa-mir-12128, hsa-mir-12130, hsa-mir-12132, hsa-mir-12133, hsa-mir-12136, hsa-mir-1225, hsa-mir-1228, hsa-mir-1234, hsa-mir-1237, hsa-mir-1243, hsa-mir-1250, hsa-mir-1271, hsa-mir-128-1, hsa-mir-1284, hsa-mir-1285-2, hsa-mir-129-2, hsa-mir-1290, hsa-mir-1301, hsa-mir-1302-10, hsa-mir-1302-2, hsa-mir-1302-3, hsa-mir-132, hsa-mir-146a,
hsa-mir-146b, hsa-mir-152, hsa-mir-153-1, hsa-mir-153-2, hsa-mir-1537, hsa-mir-1538, hsa-mir-15a, hsa-mir-16-1, hsa-mir-181a-2, hsa-mir-181b-2, hsa-mir-1843, hsa-mir-1909, hsa-mir-190a, hsa-mir-193b, hsa-mir-197, hsa-mir-199b, hsa-mir-212, hsa-mir-219a-1, hsa-mir-23a, hsa-mir-23b, hsa-mir-24-1, hsa-mir-24-2, hsa-mir-2467, hsa-mir-2682, hsa-mir-26a-2,
hsa-mir-26b, hsa-mir-27a, hsa-mir-27b, hsa-mir-2861, hsa-mir-3124, hsa-mir-3134, hsa-mir-3142, hsa-mir-3143, hsa-mir-3145, hsa-mir-3148, hsa-mir-3150b, hsa-mir-3154, hsa-mir-3155a, hsa-mir-3159, hsa-mir-3178, hsa-mir-3180-1, hsa-mir-3180-2, hsa-mir-3180-3, hsa-mir-3180-4, hsa-mir-3180-5, hsa-mir-3184, hsa-mir-3195, hsa-mir-3198-1, hsa-mir-3198-2, hsa-mir-3200,
hsa-mir-326, hsa-mir-330, hsa-mir-335, hsa-mir-338, hsa-mir-33b, hsa-mir-34a, hsa-mir-3529, hsa-mir-3609, hsa-mir-3613, hsa-mir-3622b, hsa-mir-3649, hsa-mir-365a, hsa-mir-3664, hsa-mir-3671, hsa-mir-3675, hsa-mir-3678, hsa-mir-3680-2, hsa-mir-3688-2, hsa-mir-3908, hsa-mir-3913-1, hsa-mir-3913-2, hsa-mir-3921, hsa-mir-3925, hsa-mir-3928, hsa-mir-3942,
hsa-mir-3960, hsa-mir-422a, hsa-mir-4256, hsa-mir-4285, hsa-mir-4429, hsa-mir-4437, hsa-mir-4440, hsa-mir-4441, hsa-mir-4442, hsa-mir-4466, hsa-mir-4479, hsa-mir-4503, hsa-mir-4505, hsa-mir-4514, hsa-mir-4516, hsa-mir-4520-2, hsa-mir-4521, hsa-mir-4522, hsa-mir-4526, hsa-mir-455, hsa-mir-4638, hsa-mir-4640, hsa-mir-4649, hsa-mir-4659a, hsa-mir-4660,
hsa-mir-4669, hsa-mir-4678, hsa-mir-4687, hsa-mir-4690, hsa-mir-4695, hsa-mir-4696, hsa-mir-4699, hsa-mir-4712, hsa-mir-4716, hsa-mir-4726, hsa-mir-4728, hsa-mir-4729, hsa-mir-4734, hsa-mir-4737, hsa-mir-4746, hsa-mir-4747, hsa-mir-4751, hsa-mir-4753, hsa-mir-4754, hsa-mir-4757, hsa-mir-4758, hsa-mir-4761, hsa-mir-4784, hsa-mir-4785, hsa-mir-4793,
hsa-mir-4795, hsa-mir-4796, hsa-mir-486-1, hsa-mir-4999, hsa-mir-499b, hsa-mir-5002, hsa-mir-5004, hsa-mir-5088, hsa-mir-5093, hsa-mir-5187, hsa-mir-5189, hsa-mir-5190, hsa-mir-5192, hsa-mir-5194, hsa-mir-548al, hsa-mir-548aw, hsa-mir-548f-3, hsa-mir-548h-2, hsa-mir-548v, hsa-mir-550a-3, hsa-mir-555, hsa-mir-563, hsa-mir-564, hsa-mir-568, hsa-mir-5692c-2,
hsa-mir-5693, hsa-mir-5696, hsa-mir-5703, hsa-mir-5704, hsa-mir-5707, hsa-mir-5708, hsa-mir-5787, hsa-mir-595, hsa-mir-603, hsa-mir-604, hsa-mir-6073, hsa-mir-6076, hsa-mir-608, hsa-mir-6081, hsa-mir-6083, hsa-mir-6089-1, hsa-mir-612, hsa-mir-6131, hsa-mir-626, hsa-mir-639, hsa-mir-642a, hsa-mir-6504, hsa-mir-6505, hsa-mir-651, hsa-mir-6511a-2,
hsa-mir-6513, hsa-mir-657, hsa-mir-661, hsa-mir-670, hsa-mir-6721, hsa-mir-6730, hsa-mir-6737, hsa-mir-6744, hsa-mir-6745, hsa-mir-6755, hsa-mir-6770-2, hsa-mir-6771, hsa-mir-6775, hsa-mir-6777, hsa-mir-6784, hsa-mir-6787, hsa-mir-6796, hsa-mir-6799, hsa-mir-6821, hsa-mir-6823, hsa-mir-6829, hsa-mir-6835, hsa-mir-6842, hsa-mir-6859-2, hsa-mir-6867,
hsa-mir-6871, hsa-mir-6880, hsa-mir-6883, hsa-mir-7-1, hsa-mir-7-2, hsa-mir-7-3, hsa-mir-7107, hsa-mir-7112, hsa-mir-7114, hsa-mir-7155, hsa-mir-760, hsa-mir-7705, hsa-mir-7850, hsa-mir-7854, hsa-mir-7973-1, hsa-mir-7974, hsa-mir-8072, hsa-mir-8075, hsa-mir-8076, hsa-mir-8082, hsa-mir-8085, hsa-mir-885, hsa-mir-9-3, hsa-mir-938, hsa-mir-9718,
hsa-mir-9898, hsa-mir-9903, hsa-mir-9986

Level 2: binding at a promoter supported by high-throughput data (514):
hsa-let-7a-1 hsa-let-7d hsa-let-7f-1 hsa-let-7g hsa-mir-101-2 hsa-mir-103a-1 hsa-mir-103a-2 hsa-mir-106b hsa-mir-1178 hsa-mir-1180 hsa-mir-1181 hsa-mir-1204 hsa-mir-1224 hsa-mir-1226 hsa-mir-1227 hsa-mir-1233-1 hsa-mir-1233-2 hsa-mir-1236 hsa-mir-1248 hsa-mir-1253 hsa-mir-1254-1 hsa-mir-1255a hsa-mir-1255b-2 hsa-mir-1266 hsa-mir-1268b
hsa-mir-1273c hsa-mir-1273d hsa-mir-1276 hsa-mir-1278 hsa-mir-1281 hsa-mir-1285-1 hsa-mir-1287 hsa-mir-1288 hsa-mir-1289-1 hsa-mir-1291 hsa-mir-1292 hsa-mir-1293 hsa-mir-1296 hsa-mir-1302-4 hsa-mir-1303 hsa-mir-1304 hsa-mir-1306 hsa-mir-1307 hsa-mir-130b hsa-mir-1322 hsa-mir-1343 hsa-mir-140 hsa-mir-148b hsa-mir-1539 hsa-mir-15b
hsa-mir-16-2 hsa-mir-17 hsa-mir-1825 hsa-mir-185 hsa-mir-186 hsa-mir-188 hsa-mir-18a hsa-mir-1908 hsa-mir-191 hsa-mir-1914 hsa-mir-1915 hsa-mir-192 hsa-mir-194-2 hsa-mir-19a hsa-mir-19b-1 hsa-mir-20a hsa-mir-21 hsa-mir-210 hsa-mir-2110 hsa-mir-2116 hsa-mir-22 hsa-mir-2277 hsa-mir-2278 hsa-mir-25 hsa-mir-2909
hsa-mir-301a hsa-mir-301b hsa-mir-3064 hsa-mir-30b hsa-mir-30c-1 hsa-mir-30d hsa-mir-30e hsa-mir-3115 hsa-mir-3116-1 hsa-mir-3121 hsa-mir-3122 hsa-mir-3127 hsa-mir-3128 hsa-mir-3130-2 hsa-mir-3132 hsa-mir-3133 hsa-mir-3136 hsa-mir-3138 hsa-mir-3140 hsa-mir-3144 hsa-mir-3146 hsa-mir-3150a hsa-mir-3153 hsa-mir-3157 hsa-mir-3158-1
hsa-mir-3160-1 hsa-mir-3162 hsa-mir-3163 hsa-mir-3165 hsa-mir-3176 hsa-mir-3177 hsa-mir-3179-1 hsa-mir-3179-4 hsa-mir-3181 hsa-mir-3189 hsa-mir-3192 hsa-mir-3193 hsa-mir-3196 hsa-mir-3199-2 hsa-mir-32 hsa-mir-320a hsa-mir-320b-2 hsa-mir-324 hsa-mir-339 hsa-mir-33a hsa-mir-345 hsa-mir-3605 hsa-mir-3607 hsa-mir-361 hsa-mir-3610
hsa-mir-3611 hsa-mir-3614 hsa-mir-3615 hsa-mir-3618 hsa-mir-362 hsa-mir-3646 hsa-mir-3651 hsa-mir-3652 hsa-mir-3653 hsa-mir-3654 hsa-mir-3655 hsa-mir-3656 hsa-mir-3657 hsa-mir-3662 hsa-mir-3677 hsa-mir-3680-1 hsa-mir-3684 hsa-mir-3691 hsa-mir-3692 hsa-mir-375 hsa-mir-378a hsa-mir-3909 hsa-mir-3912 hsa-mir-3916 hsa-mir-3917
hsa-mir-3926-1 hsa-mir-3936 hsa-mir-3939 hsa-mir-3940 hsa-mir-3944 hsa-mir-423 hsa-mir-425 hsa-mir-4258 hsa-mir-4263 hsa-mir-4295 hsa-mir-4306 hsa-mir-4308 hsa-mir-4315-1 hsa-mir-4315-2 hsa-mir-4320 hsa-mir-4326 hsa-mir-4422 hsa-mir-4434 hsa-mir-4435-1 hsa-mir-4435-2 hsa-mir-4438 hsa-mir-4444-1 hsa-mir-4448 hsa-mir-4449 hsa-mir-4451
hsa-mir-4453 hsa-mir-4458 hsa-mir-4459 hsa-mir-4467 hsa-mir-4470 hsa-mir-4485 hsa-mir-4489 hsa-mir-4498 hsa-mir-4504 hsa-mir-4506 hsa-mir-4511 hsa-mir-4512 hsa-mir-4515 hsa-mir-4517 hsa-mir-4519 hsa-mir-4523 hsa-mir-4525 hsa-mir-4534 hsa-mir-454 hsa-mir-4633 hsa-mir-4639 hsa-mir-4641 hsa-mir-4642 hsa-mir-4644 hsa-mir-4646
hsa-mir-4647 hsa-mir-4648 hsa-mir-4651 hsa-mir-4653 hsa-mir-4654 hsa-mir-4655 hsa-mir-4657 hsa-mir-4658 hsa-mir-4663 hsa-mir-4664 hsa-mir-4665 hsa-mir-4667 hsa-mir-4668 hsa-mir-4672 hsa-mir-4677 hsa-mir-4685 hsa-mir-4688 hsa-mir-4691 hsa-mir-4706 hsa-mir-4707 hsa-mir-4709 hsa-mir-4720 hsa-mir-4721 hsa-mir-4723 hsa-mir-4727
hsa-mir-4730 hsa-mir-4738 hsa-mir-4741 hsa-mir-4742 hsa-mir-4743 hsa-mir-4744 hsa-mir-4745 hsa-mir-4748 hsa-mir-4749 hsa-mir-4750 hsa-mir-4755 hsa-mir-4762 hsa-mir-4765 hsa-mir-4766 hsa-mir-4771-2 hsa-mir-4774 hsa-mir-4775 hsa-mir-4777 hsa-mir-4779 hsa-mir-4781 hsa-mir-4782 hsa-mir-4786 hsa-mir-4800 hsa-mir-4804 hsa-mir-484
hsa-mir-491 hsa-mir-499a hsa-mir-5000 hsa-mir-5001 hsa-mir-5006 hsa-mir-5009 hsa-mir-500a hsa-mir-500b hsa-mir-501 hsa-mir-5010 hsa-mir-502 hsa-mir-5047 hsa-mir-5089 hsa-mir-5090 hsa-mir-5091 hsa-mir-5094 hsa-mir-5193 hsa-mir-532 hsa-mir-544b hsa-mir-548a-3 hsa-mir-548aa-2 hsa-mir-548an hsa-mir-548ar hsa-mir-548at hsa-mir-548bb
hsa-mir-548d-1 hsa-mir-548e hsa-mir-548k hsa-mir-548l hsa-mir-548o-2 hsa-mir-548s hsa-mir-548u hsa-mir-550a-1 hsa-mir-550a-2 hsa-mir-553 hsa-mir-554 hsa-mir-556 hsa-mir-558 hsa-mir-5581 hsa-mir-5582 hsa-mir-5583-2 hsa-mir-5584 hsa-mir-5585 hsa-mir-5587 hsa-mir-5588 hsa-mir-5591 hsa-mir-562 hsa-mir-567 hsa-mir-5682 hsa-mir-5687
hsa-mir-5690 hsa-mir-5697 hsa-mir-5706 hsa-mir-576 hsa-mir-578 hsa-mir-579 hsa-mir-580 hsa-mir-581 hsa-mir-586 hsa-mir-588 hsa-mir-589 hsa-mir-590 hsa-mir-591 hsa-mir-593 hsa-mir-597 hsa-mir-600 hsa-mir-6070 hsa-mir-6079 hsa-mir-6084 hsa-mir-609 hsa-mir-611 hsa-mir-6124 hsa-mir-6125 hsa-mir-613 hsa-mir-6133
hsa-mir-616 hsa-mir-621 hsa-mir-623 hsa-mir-624 hsa-mir-625 hsa-mir-627 hsa-mir-628 hsa-mir-630 hsa-mir-632 hsa-mir-635 hsa-mir-636 hsa-mir-637 hsa-mir-638 hsa-mir-640 hsa-mir-643 hsa-mir-644a hsa-mir-647 hsa-mir-648 hsa-mir-6501 hsa-mir-6506 hsa-mir-6508 hsa-mir-6511a-1 hsa-mir-6511b-1 hsa-mir-6511b-2 hsa-mir-6512
hsa-mir-6514 hsa-mir-6515 hsa-mir-6516 hsa-mir-658 hsa-mir-659 hsa-mir-660 hsa-mir-664a hsa-mir-664b hsa-mir-671 hsa-mir-6717 hsa-mir-6726 hsa-mir-6727 hsa-mir-6728 hsa-mir-6729 hsa-mir-6733 hsa-mir-6734 hsa-mir-6735 hsa-mir-6736 hsa-mir-6738 hsa-mir-6739 hsa-mir-6741 hsa-mir-6743 hsa-mir-6747 hsa-mir-6748 hsa-mir-6749
hsa-mir-6750 hsa-mir-6751 hsa-mir-6752 hsa-mir-6753 hsa-mir-6754 hsa-mir-6758 hsa-mir-6759 hsa-mir-6761 hsa-mir-6762 hsa-mir-6766 hsa-mir-6768 hsa-mir-6769a hsa-mir-6770-1 hsa-mir-6770-3 hsa-mir-6772 hsa-mir-6773 hsa-mir-6776 hsa-mir-6778 hsa-mir-6779 hsa-mir-6780a hsa-mir-6780b hsa-mir-6781 hsa-mir-6783 hsa-mir-6785 hsa-mir-6786
hsa-mir-6789 hsa-mir-6790 hsa-mir-6793 hsa-mir-6797 hsa-mir-6798 hsa-mir-6800 hsa-mir-6801 hsa-mir-6802 hsa-mir-6803 hsa-mir-6804 hsa-mir-6805 hsa-mir-6806 hsa-mir-6807 hsa-mir-6809 hsa-mir-6810 hsa-mir-6812 hsa-mir-6814 hsa-mir-6816 hsa-mir-6817 hsa-mir-6818 hsa-mir-6819 hsa-mir-6820 hsa-mir-6822 hsa-mir-6824 hsa-mir-6825
hsa-mir-6826 hsa-mir-6827 hsa-mir-6830 hsa-mir-6832 hsa-mir-6833 hsa-mir-6834 hsa-mir-6836 hsa-mir-6837 hsa-mir-6838 hsa-mir-6839 hsa-mir-6840 hsa-mir-6843 hsa-mir-6844 hsa-mir-6846 hsa-mir-6847 hsa-mir-6848 hsa-mir-6849 hsa-mir-6850 hsa-mir-6851 hsa-mir-6852 hsa-mir-6853 hsa-mir-6854 hsa-mir-6855 hsa-mir-6856 hsa-mir-6857
hsa-mir-6859-1 hsa-mir-6859-3 hsa-mir-6861 hsa-mir-6862-1 hsa-mir-6862-2 hsa-mir-6864 hsa-mir-6865 hsa-mir-6866 hsa-mir-6868 hsa-mir-6869 hsa-mir-6873 hsa-mir-6874 hsa-mir-6877 hsa-mir-6878 hsa-mir-6879 hsa-mir-6881 hsa-mir-6882 hsa-mir-6884 hsa-mir-6885 hsa-mir-6886 hsa-mir-6889 hsa-mir-6890 hsa-mir-6893 hsa-mir-6894 hsa-mir-6895
hsa-mir-7106 hsa-mir-7108 hsa-mir-7109 hsa-mir-7110 hsa-mir-7111 hsa-mir-7113 hsa-mir-7161 hsa-mir-761 hsa-mir-762 hsa-mir-765 hsa-mir-769 hsa-mir-7703 hsa-mir-7706 hsa-mir-7851 hsa-mir-7976 hsa-mir-8055 hsa-mir-8063 hsa-mir-8064 hsa-mir-8066 hsa-mir-8077 hsa-mir-8086 hsa-mir-877 hsa-mir-922 hsa-mir-924 hsa-mir-92a-1
hsa-mir-92b hsa-mir-93 hsa-mir-933 hsa-mir-937 hsa-mir-939 hsa-mir-940 hsa-mir-941-1 hsa-mir-941-2 hsa-mir-941-3 hsa-mir-941-4 hsa-mir-941-5 hsa-mir-942 hsa-mir-943 hsa-mir-95
